ribonucleoside-diphosphate reductase activity, thioredoxin disulfide as acceptor
Candida albicans SC5314, Gene Ontology annotations

Catalysis of the reaction: 2'-deoxyribonucleoside diphosphate + thioredoxin disulfide + H2O = ribonucleoside diphosphate + thioredoxin. Thioredoxin disulfide is the oxidized form of thioredoxin.

Identifier: GO:0004748
Parent terms: is a ribonucleoside-diphosphate reductase activity
Child terms with annotated genes: CDP reductase activity (2)
Aspect: molecular function
Evidence codes: IBA biological aspect of ancestor; IEA electronic annotation; NAS non-traceable author statement

Genes annotated directly (2):
- RNR1 (ribonucleotide-diphosphate reductase subunit): enables, NAS PMID:15387822; IBA
- RNR3 (Rnr3p): enables, NAS PMID:15387822; IEA; IBA

Further genes annotated to more specific terms (1):
- RNR21 (ribonucleotide-diphosphate reductase subunit)
